Organism: Homo sapiens
Source: KEA3, KinomeScan library
Content: kinases bound by a drug in KINOMEscan assays

Kinases bound (48):
- ABL1 (ABL proto-oncogene 1, non-receptor tyrosine kinase)
- AKT3 (AKT serine/threonine kinase 3)
- AMPK
- AURKA (aurora kinase A)
- AURKB (aurora kinase B)
- AURKC (aurora kinase C)
- BLK (BLK proto-oncogene, Src family tyrosine kinase)
- BMPR1B (bone morphogenetic protein receptor type 1B)
- BTK (Bruton tyrosine kinase)
- CDC42BPB (CDC42 binding protein kinase beta)
- CDK13 (cyclin dependent kinase 13)
- CDKL5 (cyclin dependent kinase like 5)
- EGFR (epidermal growth factor receptor)
- ERBB4 (erb-b2 receptor tyrosine kinase 4)
- HCK (HCK proto-oncogene, Src family tyrosine kinase)
- JAK1 (Janus kinase 1)
- JAK2 (Janus kinase 2)
- JAK3 (Janus kinase 3)
- KGP1
- KGP2
- KIT (KIT proto-oncogene, receptor tyrosine kinase)
- KPCD
- KPCL
- LATS2 (large tumor suppressor kinase 2)
- LCK (LCK proto-oncogene, Src family tyrosine kinase)
- MAP3K19 (mitogen-activated protein kinase kinase kinase 19)
- MET (MET proto-oncogene, receptor tyrosine kinase)
- MK01
- NDR1
- NUAK1 (NUAK family kinase 1)
- NUAK2 (NUAK family kinase 2)
- PAK3 (p21 (RAC1) activated kinase 3)
- PIK3CA (phosphatidylinositol-4,5-bisphosphate 3-kinase catalytic subunit alpha)
- PKAC
- PKN1 (protein kinase N1)
- PRKX (protein kinase cAMP-dependent X-linked catalytic subunit)
- RET (ret proto-oncogene)
- ROCK1 (Rho associated coiled-coil containing protein kinase 1)
- ROCK2 (Rho associated coiled-coil containing protein kinase 2)
- RPS6KA6 (ribosomal protein S6 kinase A6)
- RPS6KB1 (ribosomal protein S6 kinase B1)
- STK26 (serine/threonine kinase 26)
- STK32C (serine/threonine kinase 32C)
- STK33 (serine/threonine kinase 33)
- STK38L (serine/threonine kinase 38 like)
- TEC (tec protein tyrosine kinase)
- TNK1 (tyrosine kinase non receptor 1)
- TYK2 (tyrosine kinase 2)

Set: GSK429286A
